Organism: Homo sapiens
Source: Harmonizome dataset ENCODE Transcription Factor Binding Site Profiles (part 2 of 2)
Set type: transcription factor binding site profile
Association: gene-transcription factor binding site profile associations by binding of transcription factor near transcription start site of gene in cell line
Measurement: transcription factor DNA-binding by ChIP-seq

Genes, continued:
NAA10, NAA15, NAA25, NAA35, NAA38, NAA50, NAA80, NAB2, NABP1, NABP2, NACA, NACC1, NACC2, NADK, NADK2, NAE1, NAF1, NAGK, NAGLU, NAMPT, NANP, NANS, NAP1L1, NAP1L4, NAPEPLD,
NAPG, NARF, NARS1, NARS2, NAT10, NAT9, NBEAL2, NBN, NCAPD2, NCAPD3, NCAPG, NCAPG2, NCAPH, NCBP1, NCBP2, NCDN, NCK1, NCLN, NCOA3, NCOA5, NCOA7, NCOR1, NCR3LG1, NDC1, NDC80,
NDOR1, NDST2, NDUFA1, NDUFA11, NDUFA2, NDUFA6, NDUFA7, NDUFAB1, NDUFAF2, NDUFAF3, NDUFAF4, NDUFAF5, NDUFAF6, NDUFAF7, NDUFAF8, NDUFB10, NDUFB11, NDUFB2, NDUFB5, NDUFB6, NDUFB9, NDUFC1, NDUFS1, NDUFS6, NDUFS7,
NDUFV1, NDUFV2, NDUFV3, NEAT1, NECAP2, NECTIN2, NEFH, NEIL2, NEK2, NEK8, NELFA, NELFB, NELFCD, NEMP1, NETO2, NEURL2, NFE2, NFE2L1, NFE2L2, NFE2L3, NFIA, NFIC, NFKB1, NFKBIA, NFKBIZ,
NFX1, NFXL1, NFYA, NFYC, NGLY1, NGRN, NHEJ1, NHLRC3, NHP2, NIF3L1, NIFK, NIP7, NIPA2, NIPAL3, NIPSNAP3A, NIT1, NIT2, NKAPD1, NKIRAS1, NKTR, NLE1, NLN, NME1, NME1-NME2, NME2,
NME3, NME4, NME6, NME7, NMI, NMNAT1, NMRAL1, NMT1, NOA1, NOAZFP, NOB1, NOC2L, NOC3L, NOC4L, NOCT, NOL10, NOL11, NOL12, NOL6, NOL7, NOL8, NOL9, NOLC1, NOM1, NONO,
NOP10, NOP14, NOP14-AS1, NOP16, NOP2, NOP53, NOP56, NOP58, NOPCHAP1, NPAT, NPC1, NPHP4, NPL, NPM1, NPM3, NQO1, NR1D1, NR1D2, NR1H2, NR2C1, NR2C2AP, NR4A2, NR4A3, NR6A1, NRARP,
NRAS, NRBF2, NRDC, NRF1, NSA2, NSD1, NSD2, NSMAF, NSMCE1, NSUN2, NSUN4, NSUN5, NSUN6, NT5C, NT5C2, NT5C3A, NT5DC2, NT5DC3, NT5M, NTAQ1, NTHL1, NTMT1, NTRK1, NUBP2, NUCKS1,
NUCLEOLIN, NUDC, NUDCD1, NUDCD2, NUDCD3, NUDT1, NUDT13, NUDT15, NUDT18, NUDT19, NUDT21, NUDT3, NUDT4, NUDT4B, NUDT5, NUDT6, NUDT8, NUDT9, NUFIP1, NUFIP2, NUMBL, NUP107, NUP133, NUP153, NUP155,
NUP160, NUP188, NUP205, NUP210, NUP214, NUP35, NUP37, NUP42, NUP50, NUP54, NUP62, NUP62CL, NUP85, NUP88, NUP93, NUP98, NUS1, NUSAP1, NUTF2, NVL, NXT1, OAF, OARD1, OAT, OAZ1,
OCIAD1, ODAD1, ODC1, ODR4, OFD1, OGDH, OGFOD1, OGFOD2, OGFOD3, OGT, OIP5, OIP5-AS1, OLA1, OPA1, OPA3, OPLAH, OR51B5, OR52A1, OR52A5, ORAI1, ORC1, ORC2, ORC3, ORC5, ORC6,
ORMDL1, OSBP, OSBPL3, OSER1, OSGEP, OSGEPL1, OSGIN1, OST4, OSTC, OTUD1, OTUD4, OTUD6B, OTULIN, OXA1L, OXLD1, OXNAD1, OXSM, OXSR1, P4HA1, P4HB, PA2G4, PAAF1, PABPC1, PABPC4, PACC1,
PACRGL, PAFAH1B2, PAFAH1B3, PAFAH2, PAGR1, PAICS, PAIP1, PAIP2, PAK1IP1, PAK2, PALB2, PALD1, PALS2, PAM16, PAN2, PAN3, PAN3-AS1, PANK3, PANX1, PAPOLA, PARK7, PARL, PARN, PARP1, PARP12,
PARP3, PARP4, PARP9, PARPBP, PATZ1, PAXBP1, PAXIP1, PBDC1, PBLD, PBRM1, PC, PCBD2, PCBP1, PCBP1-AS1, PCBP2, PCCB, PCED1B, PCF11, PCGF1, PCID2, PCIF1, PCK2, PCM1, PCMT1, PCMTD1,
PCNA-AS1, PCNP, PCNT, PCNX4, PCOTH, PCSK7, PCYOX1L, PCYT1A, PDAP1, PDCD11, PDCD2, PDCD2L, PDCD4, PDCD5, PDCD6, PDCD6IP, PDCL3, PDE12, PDE3B, PDE7A, PDE8A, PDF, PDHA1, PDHB, PDIA4,
PDIA5, PDIA6, PDIK1L, PDK1, PDLIM1, PDP2, PDS5A, PDSS1, PDXK, PDZD8, PEAK1, PEBP1, PELP1, PEMT, PER1, PER2, PER3, PET117, PEX1, PEX10, PEX11B, PEX12, PEX26, PEX3, PEX6,
PEX7, PFAS, PFDN2, PFKFB4, PFKP, PFN1, PGAP2, PGBD4, PGD, PGK1, PGLS, PGM2, PGM2L1, PGP, PGPEP1, PGRMC2, PHB1, PHB2, PHF10, PHF14, PHF19, PHF5A, PHIP, PHKB, PHKG2,
PHLDA2, PHPT1, PHTF2, PHYKPL, PI4KA, PIAS4, PIBF1, PICALM, PIERCE1, PIEZO1, PIF1, PIGB, PIGL, PIGN, PIGO, PIGP, PIGT, PIGU, PIGV, PIGW, PIGY, PIGZ, PIH1D1, PIH1D2, PIK3IP1,
PIK3R3, PIKFYVE, PILRB, PIM3, PINK1, PINX1, PIP4K2B, PISD, PITHD1, PITPNB, PITX1, PIWIL4, PJVK, PKMYT1, PKN2, PKNOX1, PKP3, PKP4, PLA2G12A, PLAGL2, PLD6, PLEC, PLEKHA3, PLEKHA8, PLEKHA8P1,
PLEKHB2, PLEKHF2, PLEKHG4, PLEKHJ1, PLEKHN1, PLK1, PLK3, PLOD3, PLXNB3, PMAIP1, PMM2, PMPCA, PMS1, PMS2, PMS2P1, PMS2P3, PMS2P4, PMVK, PNISR, PNKD, PNKP, PNN, PNO1, PNP, PNPO,
PNPT1, PNRC2, POC1A, POC5, PODXL2, POFUT1, POFUT4, POGK, POGLUT1, POGLUT3, POLA1, POLA2, POLB, POLD1, POLD2, POLDIP3, POLE2, POLE3, POLE4, POLG, POLG2, POLH, POLI, POLM, POLR1A,
POLR1B, POLR1C, POLR1D, POLR1E, POLR1F, POLR1G, POLR1H, POLR2B, POLR2D, POLR2H, POLR2I, POLR2L, POLR3A, POLR3B, POLR3C, POLR3D, POLR3E, POLR3G, POLR3H, POLR3K, POLRMT, POM121, POM121C, POMP, POP1,
POP7, POR, POU2F1, POU6F1, PPA1, PPAN, PPAN-P2RY11, PPARGC1B, PPAT, PPCDC, PPFIA3, PPHLN1, PPIA, PPIB, PPID, PPIF, PPIG, PPIH, PPIL1, PPIL2, PPIL3, PPIL4, PPM1G, PPOX, PPP1CB,
PPP1CC, PPP1R13L, PPP1R14B, PPP1R15A, PPP1R15B, PPP1R21, PPP1R27, PPP1R37, PPP1R3E, PPP1R8, PPP1R9B, PPP2R2A, PPP2R3B, PPP2R3C, PPP2R5A, PPP3CB, PPP3CC, PPP3R1, PPP4R3A, PPP4R3B, PPP5C, PPP6R1, PPRC1, PPT1, PPTC7,
PQBP1, PRADC1, PRAME, PRC1, PRCC, PRDM10, PRDM10-DT, PRDM15, PRDX1, PRDX3, PRDX4, PRDX5, PRDX6, PRELID1, PRELID2, PRELID3A, PRELID3B, PREP, PREPL, PRICKLE3, PRIM1, PRIM2, PRKAB1, PRKAB2, PRKAR1B,
PRKCQ, PRKDC, PRKRA, PRMT1, PRMT2IP, PRMT3, PRMT5, PRMT6, PRMT7, PRORP, PRORSD1P, PROSER1, PRP4K, PRPF19, PRPF3, PRPF31, PRPF38A, PRPF38B, PRPF4, PRPF40A, PRPF6, PRPF8, PRPSAP1, PRR11, PRR12,
PRR14L, PRR19, PRRC1, PRRC2C, PRSS21, PRSS27, PSAP, PSEN2, PSMA1, PSMA2, PSMA3, PSMA3-AS1, PSMA4, PSMA5, PSMA7, PSMB1, PSMB10, PSMB2, PSMB3, PSMB4, PSMC2, PSMC4, PSMC5, PSMD14, PSMD3,
PSMD4, PSMD5, PSMD7, PSMD8, PSMD9, PSME2, PSME3, PSME4, PSMG1, PSMG3, PSMG4, PSPH, PSRC1, PSTK, PTBP1, PTBP3, PTCD1, PTCD2, PTCD3, PTDSS1, PTDSS2, PTEN, PTER, PTGES2, PTGES3,
PTGR2, PTGR3, PTK2, PTMA, PTMS, PTP4A1, PTP4A2, PTPA, PTPMT1, PTPN2, PTPN23, PTPN4, PTPN7, PTPRS, PTRH1, PTRH2, PTRHD1, PTTG1, PUF60, PUM1, PUM3, PURB, PURG, PUS1, PUS7,
PUS7L, PUSL1, PVT1, PWP1, PWP2, PXT1, PYCR1, PYCR2, PYCR3, PYGO2, QARS, QDPR, QKI, QPCTL, QRICH1, QRSL1, QSER1, QSOX2, QTMAN, QTRT1, QTRT2, R3HDM1, RAB10, RAB11A, RAB11FIP3,
RAB24, RAB27A, RAB33B, RAB35, RAB3A, RAB3GAP2, RAB40C, RAB4A, RAB5A, RAB5IF, RAB7A, RABEPK, RABGAP1L, RABGGTA, RABGGTB, RABL3, RABL6, RAC2, RAC3, RACGAP1, RAD1, RAD17, RAD18, RAD23A, RAD23B,
RAD50, RAD51C, RAD54L, RAD9A, RAD9B, RAE1, RAF1, RAI14, RALBP1, RALGDS, RALY, RAN, RANBP1, RANBP2, RANBP3, RANBP9, RANGAP1, RAP1GDS1, RAP2B, RAPGEF3, RAPGEF6, RARS1, RARS2, RASA3, RASIP1,
RASSF1, RASSF3, RAVER1, RB1CC1, RBBP4, RBBP7, RBBP8, RBFA, RBKS, RBL1, RBM10, RBM12, RBM14, RBM14-RBM4, RBM15, RBM15B, RBM17, RBM18, RBM19, RBM25, RBM26, RBM26-AS1, RBM27, RBM28, RBM3,
RBM33, RBM34, RBM38, RBM39, RBM4, RBM43, RBM48, RBM4B, RBM6, RBM7, RBM8A, RBMX, RBPJ, RBX1, RCC2, RCCD1, RCHY1, RCL1, RCOR3, RCSD1, RDH10, RECQL, RECQL4, RECQL5, REEP4,
RELCH, RELL2, REPIN1, REV1, REV3L, REX1BD, REXO1, REXO2, REXO4, RFC2, RFC3, RFC4, RFESD, RFT1, RFWD3, RFX1, RFX3, RFX5, RGS10, RGS16, RHAG, RHBDD1, RHBDD3, RHEB, RHOA,
RHOBTB3, RHOF, RHOG, RHOQ, RIC1, RIC8A, RICTOR, RIDA, RIF1, RILPL1, RILPL2, RIMOC1, RIOK1, RIOK2, RIOK3, RIOX2, RITA1, RLF, RLIG1, RMC1, RMDN3, RMI1, RMND1, RMP64, RMRP,
RNASEH1, RNASEH2B, RND2, RNF113A, RNF114, RNF115, RNF121, RNF126, RNF130, RNF138, RNF139, RNF145, RNF149, RNF166, RNF167, RNF187, RNF19A, RNF2, RNF214, RNF31, RNF32, RNF32-DT, RNF34, RNF4, RNF44,
RNF5P1, RNF6, RNF7, RNH1, RNMT, RNPS1, RNU11, RNU12, RNU4ATAC, RNU6ATAC, RO60, RP9P, RPA2, RPAIN, RPE, RPF1, RPF2, RPGRIP1L, RPIA, RPL10, RPL10A, RPL11, RPL12, RPL13, RPL13A,
RPL13AP5, RPL14, RPL15, RPL17, RPL17-C18orf32, RPL18, RPL18A, RPL19, RPL21, RPL21P28, RPL22, RPL22L1, RPL23, RPL23A, RPL24, RPL26, RPL26L1, RPL27, RPL27A, RPL28, RPL29, RPL3, RPL30, RPL31, RPL32,
RPL34, RPL35, RPL35A, RPL36, RPL36A, RPL36A-HNRNPH2, RPL36AL, RPL37, RPL37A, RPL38, RPL39, RPL4, RPL41, RPL5, RPL6, RPL7, RPL7A, RPL7L1, RPL9, RPLP0, RPLP1, RPLP2, RPN2, RPP14, RPP25,
RPP38, RPP38-DT, RPP40, RPRD1A, RPRD1B, RPRD2, RPS10, RPS10-NUDT3, RPS11, RPS12, RPS13, RPS14, RPS15, RPS15A, RPS16, RPS19, RPS19BP1, RPS2, RPS20, RPS21, RPS23, RPS24, RPS25, RPS26, RPS27,
RPS27A, RPS28, RPS29, RPS3, RPS3A, RPS4X, RPS5, RPS6, RPS6KA5, RPS6KB1, RPS6KC1, RPS7, RPS8, RPS9, RPSA, RPTOR, RPUSD2, RPUSD4, RRM1, RRM2, RRN3, RRP1, RRP12, RRP15, RRP1B,
RRP36, RRP8, RRP9, RRS1, RSAD1, RSBN1, RSBN1L, RSL1D1, RSL24D1, RSPH3, RSRC1, RSRC2, RSRP1, RSU1, RTF1, RTL10, RTN4, RTN4IP1, RUFY1, RUSC1-AS1, RUSF1, RUVBL1, RUVBL2, RWDD1, RWDD2B,
RXYLT1, RYBP, S100A13, S100PBP, S100Z, SAAL1, SACK1A, SACK1H, SACM1L, SAE1, SAFB, SAFB2, SAGE1, SAMD1, SAMD10, SAMM50, SAP30, SAP30BP, SAPCD2, SAR1B, SARS1, SARS2, SART3, SASS6, SAYSD1,
SBDS, SBDSP1, SCAF11, SCAF4, SCAF8, SCAMP1, SCAMP3, SCAND1, SCAP, SCARB1, SCARNA13, SCARNA16, SCARNA2, SCD, SCFD2, SCLT1, SCLY, SCN5A, SCN9A, SCO2, SCRIB, SDAD1, SDE2, SDF2L1, SDF4,
SDHAF2, SDHAF3, SDHD, SEC11A, SEC13, SEC14L1, SEC22C, SEC23IP, SEC24A, SEC24C, SEC24D, SEC31A, SEC61A1, SEC61B, SEC61G, SEC63, SECISBP2, SEH1L, SELENOF, SELENOH, SELENOI, SEMA4B, SENP2, SENP3, SENP3-EIF4A1,
SENP6, SEPHS2, SEPT5-GP1BB, SEPTIN11, SEPTIN2, SEPTIN7, SERBP1, SERF2-C15ORF63, SERINC4, SERP1, SERPINF1, SERTAD2, SERTAD3, SETD1A, SETD1B, SETD4, SETD5, SETD6, SETD9, SETDB1, SETDB2, SETMAR, SF3A1, SF3A2, SF3A3,
SF3B1, SF3B3, SF3B5, SF3B6, SFI1, SFMBT2, SFPQ, SFR1, SFSWAP, SFT2D2, SFT2D3, SFXN2, SFXN4, SGF29, SGMS1, SGSM2, SGTA, SGTB, SH2B1, SH2B3, SH2D5, SH3GL1, SH3YL1, SHARPIN, SHC1,
SHLD2, SHPRH, SHROOM1, SIAH2, SIGMAR1, SIKE1, SIL1, SINHCAF, SIRAL1, SIRT1, SIRT5, SKA2, SKA3, SKIC3, SKIDA1, SKP1, SKP2, SLBP, SLC12A2, SLC12A9, SLC13A3, SLC16A1, SLC16A6, SLC17A5, SLC18B1,
SLC19A1, SLC19A2, SLC1A5, SLC20A1, SLC20A2, SLC22A4, SLC25A1, SLC25A10, SLC25A11, SLC25A12, SLC25A13, SLC25A15, SLC25A16, SLC25A17, SLC25A19, SLC25A22, SLC25A28, SLC25A3, SLC25A32, SLC25A33, SLC25A36, SLC25A37, SLC25A38, SLC25A39, SLC25A40,
SLC25A45, SLC25A46, SLC25A5, SLC25A5-AS1, SLC25A51, SLC25A6, SLC26A1, SLC27A2, SLC27A4, SLC29A2, SLC29A3, SLC2A1, SLC2A4, SLC2A4RG, SLC2A8, SLC30A1, SLC30A5, SLC30A6, SLC30A7, SLC33A1, SLC33A2, SLC35A4, SLC35A5, SLC35B2, SLC35D4,
SLC35E1, SLC35F2, SLC35F5, SLC37A4, SLC38A1, SLC38A12, SLC38A2, SLC38A5, SLC38A6, SLC39A1, SLC39A10, SLC39A11, SLC39A13, SLC39A14, SLC39A3, SLC39A6, SLC39A8, SLC39A9, SLC3A2, SLC43A3, SLC49A4, SLC4A2, SLC50A1, SLC52A2, SLC5A3,
SLC5A6, SLC60A2, SLC61A1, SLC6A19, SLC6A6, SLC6A9, SLC71A1, SLC75A1, SLC7A1, SLC7A11, SLC7A5, SLC7A5P1, SLC7A5P2, SLC7A6, SLC7A6OS, SLC9A3-OT1, SLC9B1, SLC9B2, SLCO4A1, SLF2, SLIRP, SLMAP, SLMO2-ATP5E, SLTM, SLX4IP,
SLX9, SMAD2, SMARCA4, SMARCAD1, SMARCC1, SMC2, SMC3, SMCHD1, SMCR8, SMDT1, SMG1, SMG5, SMG7, SMG7-AS1, SMG9, SMIM10, SMIM11, SMIM12, SMIM15, SMIM19, SMIM20, SMIM26, SMIM7, SMPD1, SMPD4,
SMS, SMYD2, SMYD5, SNAI1, SNAP29, SNAP47, SNAPC5, SND1, SNF8, SNHG1, SNHG10, SNHG12, SNHG15, SNHG20, SNHG29, SNHG32, SNHG4, SNHG5, SNHG6, SNHG7, SNHG8, SNHG9, SNORA13, SNORA14B, SNORA16A,
SNORA17A, SNORA21, SNORA24, SNORA26, SNORA3A, SNORA44, SNORA48, SNORA50C, SNORA57, SNORA6, SNORA61, SNORA64, SNORA70, SNORA71D, SNORA74B, SNORA78, SNORA7A, SNORA80B, SNORA84, SNORA9, SNORD101, SNORD104, SNORD105, SNORD110, SNORD12,
SNORD12B, SNORD12C, SNORD15A, SNORD16, SNORD18A, SNORD1A, SNORD1B, SNORD1C, SNORD2, SNORD24, SNORD25, SNORD26, SNORD27, SNORD28, SNORD29, SNORD30, SNORD35B, SNORD36A, SNORD36B, SNORD38A, SNORD42B, SNORD43, SNORD44, SNORD45A, SNORD45C,
SNORD46, SNORD48, SNORD49A, SNORD49B, SNORD50A, SNORD50B, SNORD52, SNORD54, SNORD55, SNORD58A, SNORD58B, SNORD58C, SNORD59A, SNORD60, SNORD61, SNORD65, SNORD68, SNORD74, SNORD75, SNORD76, SNORD77, SNORD88C, SNORD93, SNRNP200, SNRNP25,
SNRNP40, SNRNP70, SNRPA, SNRPA1, SNRPB, SNRPC, SNRPD1, SNRPD2, SNRPD3, SNRPE, SNRPF, SNRPG, SNU13, SNUPN, SNX17, SNX5, SNX8, SOCS2, SOCS4, SOCS5, SOD1, SOHLH2, SON, SOX12, SP4,
SP5, SPAG7, SPAG9, SPAST, SPATA24, SPCS1, SPCS3, SPEN, SPEN-AS1, SPG11, SPG21, SPG7, SPHK1, SPHK2, SPIN3, SPN, SPNS1, SPOUT1, SPPL2B, SPRED1, SPRYD4, SPSB3, SPTBN4, SPTY2D1, SQLE,
SRBD1, SRCAP, SRD5A1, SRD5A3, SREBF1, SREBF2, SREK1, SRF, SRFBP1, SRM, SRP19, SRP54, SRP68, SRP72, SRP9, SRPK1, SRPRA, SRRD, SRRM1, SRRM2, SRRT, SRSF1, SRSF10, SRSF11, SRSF2,
SRSF3, SRSF4, SRSF5, SRSF6, SRSF7, SRSF8, SRSF9, SS18, SS18L1, SSB, SSBP1, SSBP4, SSNA1, SSR1, SSR3, SSR4, SSU72, SSX2IP, ST13, ST3GAL3, ST6GAL1, ST7, ST7-AS1, ST7-OT4, ST7L,
STAG1, STAG2, STAG3L4, STAM, STAP2, STARD7, STARD9, STAT1, STAT5A, STAT5B, STAT6, STC2, STEAP1B, STEAP3, STIP1, STK10, STK25, STK26, STK4, STK40, STKLD1, STMN1, STMP1, STOM, STOML1,
STOML2, STPG1, STRA13, STRADA, STT3A, STT3B, STUB1, STX10, STX18, STX2, STX4, STYXL1, SUB1, SUCLG2, SUGCT, SUGP2, SUGT1, SUMF1, SUMF2, SUMO2, SUMO3, SUPT16H, SUPT3H, SUPT5H, SUPV3L1,
SURF1, SURF2, SURF4, SURF6, SUSD1, SUV39H1, SUV39H2, SWI5, SYCP2L, SYDE2, SYF2, SYNCRIP, SYNGAP1, SYNGR2, SYNJ2, SYPL1, SYVN1, SZRD1, TAB1, TACC3, TADA1, TADA2A, TADA3, TAF1, TAF12,
TAF13, TAF15, TAF1A, TAF1B, TAF1C, TAF1D, TAF2, TAF4B, TAF5, TAF5L, TAF6L, TAF8, TAF9, TAGLN2, TALDO1, TAMM41, TANGO2, TANGO6, TAOK1, TARBP1, TARBP2, TARS1, TAS1R1, TASOR2, TATDN1,
TATDN2, TBC1D13, TBC1D15, TBC1D17, TBC1D2, TBC1D22A, TBC1D23, TBC1D24, TBC1D4, TBC1D5, TBCA, TBCB, TBCC, TBCD, TBCE, TBCK, TBK1, TBL1X, TBL1XR1, TBL2, TBL3, TBP, TBX6, TCAIM, TCEA1,
TCERG1, TCFL5, TCHP, TCOF1, TCP1, TCTA, TCTN3, TDG, TDRD3, TEAD3, TEAD4, TEF, TELO2, TENT2, TENT4A, TENT4B, TEPSIN, TERF2, TERF2IP, TESMIN, TEX10, TEX14, TEX264, TFAM, TFAP4,
TFB1M, TFB2M, TFCP2, TFDP1, TFIP11, TFPT, TFR2, TFRC, TGDS, TGFB1, TGFB2, TGFBRAP1, TGIF2, TGIF2-RAB5IF, TGOLN2, TGS1, THADA, THAP1, THAP5, THAP6, THAP7, THAP7-AS1, THAP8, THAP9, THBS3,
THEM4, THEM6, THG1L, THNSL1, THOC1, THOC2, THOC5, THOC6, THOP1, THRAP3, THUMPD2, THUMPD3, TIAL1, TICRR, TIGD1, TIGD5, TIGD6, TIMCC, TIMELESS, TIMM10, TIMM10B, TIMM13, TIMM17A, TIMM17B, TIMM21,
TIMM22, TIMM44, TIMM50, TIMM8A, TIMM8B, TIMM9, TIMMDC1, TIPARP, TIPARP-AS1, TIPE1, TIPIN, TK1, TKFC, TKT, TLCD1, TLE3, TLE6, TM4SF19, TM4SF19-DYNLT2B, TM9SF2, TM9SF4, TMA16, TMA7, TMBIM1, TMBIM6,
TMCC1, TMCO1, TMCO6, TMED1, TMED10, TMED3, TMED5, TMED7, TMED7-TICAM2, TMEM106B, TMEM116, TMEM120B, TMEM123, TMEM126A, TMEM126B, TMEM127, TMEM129, TMEM131L, TMEM138, TMEM141, TMEM147, TMEM14B, TMEM14C, TMEM150A, TMEM161A,
TMEM161B, TMEM165, TMEM167A, TMEM167B, TMEM168, TMEM17, TMEM170A, TMEM177, TMEM179B, TMEM18, TMEM183A, TMEM183BP, TMEM185B, TMEM186, TMEM187, TMEM192, TMEM198B, TMEM203, TMEM209, TMEM222, TMEM234, TMEM238, TMEM242, TMEM245, TMEM248,
TMEM250, TMEM258, TMEM259, TMEM263, TMEM267, TMEM268, TMEM33, TMEM38A, TMEM38B, TMEM39A, TMEM39B, TMEM43, TMEM52, TMEM60, TMEM63B, TMEM64, TMEM68, TMEM69, TMEM79, TMEM87A, TMEM87B, TMEM97, TMEM9B, TMPO, TMPPE,
TMSB10, TMUB1, TMX1, TMX2, TMX2-CTNND1, TNFAIP3, TNFAIP8, TNFRSF10A, TNFRSF10A-DT, TNFRSF1B, TNFRSF21, TNFRSF8, TNIK, TNIP2, TNPO2, TNPO3, TOB2, TOE1, TOMM20, TOMM22, TOMM34, TOMM40, TOMM5, TOMM6, TOMM7,
TOMM70, TOP1, TOP1MT, TOP3A, TOP3B, TOPBP1, TOR1A, TOR1AIP1, TOR2A, TOR3A, TOR4A, TP53, TPCN1, TPD52L2, TPGS2, TPI1P2, TPP2, TPR, TPRA1, TPRN, TPT1, TPTEP1, TPX2, TRA2A, TRA2B,
TRAF2, TRAF3IP2-AS1, TRAF4, TRAF7, TRAM2, TRAP1, TRAPPC10, TRAPPC13, TRAPPC2, TRAPPC2L, TRAPPC3, TRAPPC4, TRAPPC6A, TRAPPC8, TRAPPC9, TRDMT1, TRIAP1, TRIB1, TRIM14, TRIM23, TRIM24, TRIM25, TRIM33, TRIM37, TRIM4,
TRIM44, TRIM58, TRIM59, TRIM65, TRIM8, TRIP13, TRIP4, TRIP6, TRIR, TRIT1, TRMO, TRMT1, TRMT10A, TRMT10C, TRMT11, TRMT112, TRMT13, TRMT2A, TRMT44, TRMT5, TRMT6, TRMT61A, TRMT61B, TRMU, TRNAU1AP,
TRNT1, TRPC4AP, TRPM7, TRUB2, TSACC, TSC2, TSC22D1, TSC22D2, TSEN2, TSEN34, TSFM, TSG101, TSGA10, TSHZ1, TSLIG1, TSLIG2, TSLIG3A, TSLIG3C, TSN, TSNAX, TSNAX-DISC1, TSPAN4, TSPO, TSPOAP1, TSR1,
TSSC4, TSTD2, TTC13, TTC16, TTC19, TTC21B, TTC27, TTC28-AS1, TTC3, TTC31, TTC32, TTC33, TTC4, TTC41P, TTC9C, TTF2, TTI1, TTI2, TTLL12, TUBA1B, TUBA1C, TUBB4B, TUBB6, TUBD1, TUBGCP3,
TUBGCP4, TUBGCP6, TUFM, TUG1, TUT1, TUT4, TWNK, TXLNA, TXLNG, TXN, TXN2, TXNDC11, TXNDC12, TXNDC5, TXNDC9, TXNIP, TXNL1, TXNL4A, TXNRD2, TYK2, TYMS, TYMSOS, TYW1, TYW1B, TYW2,
TYW3, U2AF1, U2AF2, U2SURP, UAP1, UBA1, UBA2, UBA52, UBA6, UBAC1, UBAC2, UBAC2-AS1, UBALD1, UBAP2, UBAP2L, UBC, UBE2B, UBE2D2, UBE2D3, UBE2D4, UBE2F, UBE2F-SCLY, UBE2G1, UBE2G2, UBE2K,
UBE2L3, UBE2L6, UBE2N, UBE2Q1, UBE2Q2, UBE2Q2P1, UBE2R2, UBE2S, UBE2V2, UBE2W, UBE3C, UBE3D, UBFD1, UBIAD1, UBL4A, UBL5, UBN1, UBP1, UBQLN1, UBQLN4, UBR4, UBR5, UBTD1, UBXN10, UBXN8,
UCHL3, UCHL5, UCK2, UCKL1, UCP2, UFC1, UFD1, UFM1, UFSP1, UGGT1, UGGT2, UHRF2, UIMC1, ULBP1, ULK3, UMPS, UNC45A, UNC93B1, UNG, UNK, UPF2, UQCC1, UQCC2, UQCC3, UQCC5,
UQCC6, UQCR11, UQCRC2, UQCRH, UQCRQ, URB1, URB1-DT, URB2, URGCP, UROD, UROS, USB1, USE1, USF1, USO1, USP1, USP10, USP14, USP15, USP16, USP2, USP20, USP24, USP3, USP32,
USP36, USP37, USP38, USP39, USP4, USP42, USP45, USP48, USP49, USP5, USP6NL, USP8, USP9X, USPL1, UTP11, UTP14A, UTP15, UTP18, UTP20, UTP23, UTP25, UTP3, UTP4, UTP6, UVSSA,
UXT, VAC14, VAMP4, VAMP8, VANGL1, VAPA, VASP, VDAC1, VDAC2, VEGFA, VEZT, VILL, VIPAS39, VIRMA, VKORC1, VMA21, VMA22, VMAC, VMP1, VPS13C, VPS18, VPS26B, VPS26C, VPS28, VPS29,
VPS33A, VPS35, VPS36, VPS37A, VPS37C, VPS4B, VPS72, VPS9D1, VRK1, VRK2, VSIG10L, VTA1, VTRNA1-2, VTRNA2-1, VWA8, VWDE, WAC, WAPL, WARS2, WASL, WBP2, WBP4, WDFY2, WDHD1, WDPCP,
WDR1, WDR12, WDR18, WDR26, WDR27, WDR3, WDR33, WDR35, WDR36, WDR37, WDR4, WDR43, WDR45, WDR45B, WDR5, WDR53, WDR55, WDR59, WDR5B, WDR6, WDR62, WDR74, WDR75, WDR77, WDR81,
WDR83OS, WDR89, WDSUB1, WEE1, WNK1, WNT2B, WRAP53, WRN, WRNIP1, WTAP, XBP1, XIAP, XIST, XPC, XPNPEP3, XPO1, XPO4, XPO5, XPO6, XPOT, XRCC2, XRCC4, XRCC5, XRCC6, XRN2,
XXYLT1, XYLB, YARS1, YARS2, YBEY, YBX1, YBX2, YBX3, YDJC, YEATS2, YES1, YIF1A, YIPF3, YJU2, YKT6, YME1L1, YPEL1, YRDC, YTHDF1, YTHDF2, YWHAE, YWHAG, YWHAH, YWHAH-AS1, YWHAZ,
YY1AP1, ZBTB1, ZBTB11, ZBTB14, ZBTB2, ZBTB21, ZBTB24, ZBTB25, ZBTB33, ZBTB35, ZBTB37, ZBTB40, ZBTB49, ZBTB5, ZBTB7B, ZC2HC1C, ZC3H10, ZC3H14, ZC3H15, ZC3H18, ZC3H4, ZC3H6, ZC3H7B, ZC3H8, ZC3HAV1,
ZCCHC17, ZCCHC3, ZCCHC4, ZCCHC7, ZCCHC9, ZCRB1, ZCWPW1, ZDHHC14, ZDHHC16, ZDHHC24, ZDHHC3, ZDHHC4, ZDHHC5, ZDHHC9, ZFAND1, ZFAND2B, ZFAND3, ZFAND6, ZFAS1, ZFAT, ZFP36L2, ZFP91, ZFP91-CNTF, ZFPM1, ZFPM2,
ZFR, ZFX, ZFYVE27, ZGPAT, ZGRF1, ZHX1, ZHX1-C8orf76, ZIC5, ZKSCAN2, ZKSCAN8, ZMPSTE24, ZMYM3, ZMYND8, ZNF121, ZNF142, ZNF143, ZNF146, ZNF148, ZNF165, ZNF180, ZNF181, ZNF184, ZNF189, ZNF195, ZNF2,
ZNF202, ZNF207, ZNF215, ZNF22, ZNF22-AS1, ZNF23, ZNF236, ZNF239, ZNF248, ZNF263, ZNF274, ZNF276, ZNF280B, ZNF280C, ZNF280D, ZNF292, ZNF296, ZNF3, ZNF317, ZNF319, ZNF324, ZNF335, ZNF33A, ZNF33B, ZNF346,
ZNF354B, ZNF367, ZNF37A, ZNF37BP, ZNF384, ZNF394, ZNF398, ZNF408, ZNF425, ZNF438, ZNF444, ZNF460, ZNF48, ZNF480, ZNF485, ZNF487, ZNF496, ZNF497, ZNF500, ZNF507, ZNF510, ZNF512, ZNF513, ZNF518A, ZNF551,
ZNF562, ZNF565, ZNF566, ZNF57, ZNF574, ZNF580, ZNF581, ZNF584, ZNF589, ZNF593, ZNF595, ZNF598, ZNF614, ZNF616, ZNF621, ZNF622, ZNF628, ZNF639, ZNF644, ZNF646, ZNF655, ZNF668, ZNF688, ZNF689, ZNF691,
ZNF696, ZNF706, ZNF718, ZNF74, ZNF747, ZNF749, ZNF76, ZNF764, ZNF767P, ZNF770, ZNF771, ZNF775, ZNF778, ZNF783, ZNF785, ZNF787, ZNF789, ZNF79, ZNF8, ZNF800, ZNF805, ZNF81, ZNF815P, ZNF837, ZNF843,
ZNFX1, ZNHIT1, ZNHIT2, ZNHIT3, ZNHIT6, ZNRD2, ZNRF2, ZNRF3, ZP3, ZPR1, ZRANB2, ZRANB3, ZSCAN12, ZSCAN22, ZSCAN25, ZSCAN29, ZSCAN31, ZSWIM7, ZSWIM8, ZWILCH, ZYG11A, ZZZ3

Set: MYC_K562_hg19_4
